microRNA set: OR3A2
Species: Homo sapiens
Database: miEAA, miRTarBase mature

microRNAs (1):
- hsa-miR-335-5p
